Gene list: PMC10242070__F5
Species: Homo sapiens
Database: Harmonizome dataset PFOCR Pathway Figure Associations 2024
Description: Transcriptomic signatures reveal a shift towards an anti-inflammatory gene expression profile but also the induction of type I and type II interferon signaling networks through aryl hydrocarbon receptor activation in murine macrophages (Pathway Figure Optical Character Recognition, )
Study: PMC10242070
Link: https://pfocr.wikipathways.org/figures/PMC10242070__F5.html
Set type: pathway
Association: protein-pathway associations extracted from figures in published literature
Measurement: association by literature curation

Genes (20):
AHR, ARNT, CASP1, CD84, CYP1A1, CYP1A2, CYP1B1, FCGRT, IDO2, IL21R, IRF1, IRF3, IRF5, IRF7, RUNX3, SPINT1, STAT3, STAT4, TLR5, TLR9
